Oncorhynchus keta: curated Gene Ontology annotations
Source: UniProt-GOA
Evidence codes: IDA direct assay; IMP mutant phenotype; IPI physical interaction; ISS sequence or structural similarity; NAS non-traceable author statement

activation of adenylate cyclase activity (biological process, GO:0007190)
- P01263 (Calcitonin-1): acts upstream of or within, IDA PMID:12704735

calcium ion homeostasis (biological process, GO:0055074)
- gh (Somatotropin): involved in, IMP PMID:3819633

cell surface receptor signaling pathway via JAK-STAT (biological process, GO:0007259)
- prl2 (Prolactin-2): involved in, ISS
- Q91170 (Preprolactin): involved in, ISS
- prl1 (Prolactin-1): involved in, ISS

growth hormone secretion (biological process, GO:0030252)
- A8R5N8 (Motilin/ghrelin-associated peptide domain-containing protein): involved in, IDA PMID:12970156

hyperosmotic salinity response (biological process, GO:0042538)
- gh: involved in, IMP PMID:11399507; involved in, IMP PMID:3819633; involved in, ISS PMID:3545720

magnesium ion homeostasis (biological process, GO:0010960)
- gh: involved in, IMP PMID:3819633

negative regulation of appetite (biological process, GO:0032099)
- A8R5N8: involved in, IDA PMID:19896947

negative regulation of gene expression (biological process, GO:0010629)
- prl2: involved in, IMP (occurs in gill) PMID:20702795
- Q91170: involved in, IMP (occurs in gill) PMID:20702795
- prl1: involved in, IMP (occurs in gill) PMID:20702795

otolith mineralization (biological process, GO:0045299)
- otol1 (Otolin-1): involved in, ISS; involved in, NAS PMID:11856329

positive regulation of gene expression (biological process, GO:0010628)
- A8R5N8: involved in, IDA (occurs in phagocyte) PMID:16614381
- gh: involved in, ISS PMID:3545720
- prl2: involved in, ISS
- Q91170: involved in, ISS
- prl1: involved in, ISS

positive regulation of leukocyte proliferation (biological process, GO:0070665)
- prl2: involved in, ISS
- Q91170: involved in, ISS
- prl1: involved in, ISS

positive regulation of peptide hormone secretion (biological process, GO:0090277)
- gh: involved in, ISS PMID:3545720

positive regulation of phagocytosis (biological process, GO:0050766)
- gh: involved in, IMP PMID:8943775
- prl2: involved in, IMP PMID:8943775
- Q91170: involved in, IMP PMID:8943775
- prl1: involved in, IMP PMID:8943775

positive regulation of reactive oxygen species biosynthetic process (biological process, GO:1903428)
- prl2: involved in, ISS
- Q91170: involved in, ISS
- prl1: involved in, ISS

positive regulation of respiratory burst (biological process, GO:0060267)
- prl2: involved in, ISS
- Q91170: involved in, ISS
- prl1: involved in, ISS

positive regulation of superoxide anion generation (biological process, GO:0032930)
- gh: involved in, IMP PMID:11399507; involved in, IMP (occurs in phagocyte) PMID:8943775
- prl2: involved in, IMP (occurs in phagocyte) PMID:8943775
- Q91170: involved in, IMP (occurs in phagocyte) PMID:8943775
- prl1: involved in, IMP (occurs in phagocyte) PMID:8943775

positive regulation of superoxide dismutase activity (biological process, GO:1901671)
- A8R5N8: involved in, IDA (occurs in phagocyte) PMID:16614381
- gh: involved in, ISS PMID:3545720

positive regulation of transcription by RNA polymerase II (biological process, GO:0045944)
- pou1f1 (Pituitary-specific positive transcription factor 1): involved in, ISS

protein secretion (biological process, GO:0009306)
- gh: involved in, ISS PMID:3545720

regulation of cytosolic calcium ion concentration (biological process, GO:0051480)
- A8R5N8: involved in, IMP PMID:12970156

regulation of immunoglobulin production (biological process, GO:0002637)
- gh: involved in, IMP PMID:10375463; involved in, ISS
- prl2: involved in, IMP PMID:10375463
- Q91170: involved in, IMP PMID:10375463
- prl1: involved in, IMP PMID:10375463

response to dopamine (biological process, GO:1903350)
- gh: involved in, ISS PMID:3545720

response to growth hormone (biological process, GO:0060416)
- gh: involved in, ISS PMID:3545720

response to starvation (biological process, GO:0042594)
- A8R5N8: involved in, IDA PMID:17466549
- gh: involved in, ISS PMID:3545720

response to temperature stimulus (biological process, GO:0009266)
- gh: involved in, ISS PMID:3545720

sodium ion homeostasis (biological process, GO:0055078)
- gh: involved in, IMP PMID:3819633

sperm capacitation (biological process, GO:0048240)
- P01263: acts upstream of or within, IDA PMID:12704735

NLS-dependent protein nuclear import complex (cellular component, GO:0042564)
- P86179 (L-rhamnose-binding lectin CSL3): part of, ISS

cortical granule (cellular component, GO:0060473)
- P86177 (L-rhamnose-binding lectin CSL1): located in, ISS
- P86178 (L-rhamnose-binding lectin CSL2): located in, ISS
- P86179: located in, ISS

cytoplasm (cellular component, GO:0005737)
- P86179: located in, ISS

cytoplasmic side of plasma membrane (cellular component, GO:0009898)
- P86177: located in, ISS

cytosol (cellular component, GO:0005829)
- gh: located in, ISS PMID:3545720

extracellular region (cellular component, GO:0005576)
- Q98967 (Cystatin): located in, IDA PMID:8902609
- A8R5N8: located in, IDA PMID:19896947; located in, IDA PMID:17466549
- P86177: located in, ISS
- pomc (Pro-opiomelanocortin): located in, ISS
- T1WKX9 (Leptin): located in, ISS
- gh: located in, ISS PMID:3545720
- otol1: located in, IDA PMID:11856329

female germ cell nucleus (cellular component, GO:0001674)
- P86179: located in, ISS

germinal vesicle (cellular component, GO:0042585)
- P86177: located in, ISS

mitochondrial inner membrane (cellular component, GO:0005743)
- mt-cyb (Cytochrome b): located in, ISS

nucleus (cellular component, GO:0005634)
- pou1f1: located in, ISS; located in, ISS (part of pars intermedia of adenohypophysis)

perinuclear region of cytoplasm (cellular component, GO:0048471)
- T1WKX9: located in, ISS (part of liver parenchyma; part of biliary ductule; part of bile canaliculus)

perivitelline space (cellular component, GO:0098595)
- P86177: located in, ISS

DNA-binding transcription factor activity, RNA polymerase II-specific (molecular function, GO:0000981)
- pou1f1: enables, ISS

GTPase activity (molecular function, GO:0003924)
- P30436 (Tubulin alpha chain): enables, ISS

calcitonin receptor binding (molecular function, GO:0031716)
- P01263: enables, IPI with UniProtKB:P30988 PMID:15563840

calcium ion binding (molecular function, GO:0005509)
- otol1: enables, ISS

galactose binding (molecular function, GO:0005534)
- P86177: enables, ISS
- P86178: enables, ISS
- P86179: enables, ISS

growth hormone receptor binding (molecular function, GO:0005131)
- gh: enables, ISS PMID:3545720

melibiose binding (molecular function, GO:1903777)
- P86177: enables, ISS
- P86178: enables, ISS
- P86179: enables, ISS

peptidase inhibitor activity (molecular function, GO:0030414)
- Q98967: enables, ISS

prolactin receptor binding (molecular function, GO:0005148)
- prl2: enables, ISS
- Q91170: enables, ISS
- prl1: enables, ISS

protein homodimerization activity (molecular function, GO:0042803)
- P86178: enables, ISS
- P86179: enables, ISS

rhamnose binding (molecular function, GO:0033296)
- P86177: enables, ISS
- P86178: enables, ISS
- P86179: enables, ISS

superoxide-generating NADPH oxidase activator activity (molecular function, GO:0016176)
- prl2: enables, ISS
- Q91170: enables, ISS
- prl1: enables, ISS
